# MP_PREMATURE_AGING

Organism: Mus musculus
Source: MSigDB 2026.2.Mm, Mammalian Phenotype Ontology

earlier than normal occurrence of the normal signs of aging

Members (71):
- Ankrd31 (ankyrin repeat domain 31)
- Anp32b (acidic nuclear phosphoprotein 32 family member B)
- Arhgap1 (Rho GTPase activating protein 1)
- Atr (ataxia telangiectasia and Rad3 related)
- Bmal1 (basic helix-loop-helix ARNT like 1)
- Bub1b (BUB1B, mitotic checkpoint serine/threonine kinase)
- Cd59b (CD59b antigen)
- Cdc14b (CDC14 cell division cycle 14B)
- Cisd2 (CDGSH iron sulfur domain 2)
- Cpeb3 (cytoplasmic polyadenylation element binding protein 3)
- Csnk1g2 (casein kinase 1, gamma 2)
- Ct55 (cancer/testis antigen 55)
- Cyp17a1 (cytochrome P450, family 17, subfamily a, polypeptide 1)
- Cyp7b1 (cytochrome P450, family 7, subfamily b, polypeptide 1)
- Efemp1 (epidermal growth factor-containing fibulin-like extracellular matrix protein 1)
- Ercc1 (excision repair cross-complementing rodent repair deficiency, complementation group 1)
- Ercc2 (excision repair cross-complementing rodent repair deficiency, complementation group 2)
- Ezhip (EZH inhibitory protein)
- Fanca (Fanconi anemia, complementation group A)
- Foxo3 (forkhead box O3)
- Fshr (follicle stimulating hormone receptor)
- Fst (follistatin)
- Gclm (glutamate-cysteine ligase, modifier subunit)
- Hat1 (histone aminotransferase 1)
- Hells (helicase, lymphoid specific)
- Il33 (interleukin 33)
- Kif18a (kinesin family member 18A)
- Kitl (kit ligand)
- Kl (klotho)
- Lhx8 (LIM homeobox protein 8)
- Lmna (lamin A)
- Lncpint (long non-protein coding RNA, Trp53 induced transcript)
- Magel2 (MAGE family member L2)
- Mcm9 (minichromosome maintenance 9 homologous recombination repair factor)
- Nfe2l2 (nuclear factor, erythroid derived 2, like 2)
- Nhlh2 (nescient helix loop helix 2)
- Norad (non-coding RNA activated by DNA damage)
- Nos3 (nitric oxide synthase 3, endothelial cell)
- Ntmt1 (N-terminal Xaa-Pro-Lys N-methyltransferase 1)
- Nxf2 (nuclear RNA export factor 2)
- Pcsk6 (proprotein convertase subtilisin/kexin type 6)
- Per1 (period circadian clock 1)
- Per2 (period circadian clock 2)
- Pfdn5 (prefoldin 5)
- Polg (polymerase (DNA directed), gamma)
- Pthlh (parathyroid hormone-like peptide)
- Rassf9 (Ras association (RalGDS/AF-6) domain family (N-terminal) member 9)
- Rbm38 (RNA binding motif protein 38)
- Rps9 (ribosomal protein S9)
- Sftpc (surfactant associated protein C)
- Sirt6 (sirtuin 6)
- Sirt7 (sirtuin 7)
- Spidr (scaffolding protein involved in DNA repair)
- Spo11 (SPO11 initiator of meiotic double stranded breaks)
- Sprtn (SprT-like N-terminal domain)
- Sqstm1 (sequestosome 1)
- Stag1 (STAG1 cohesin complex component)
- Sycp2l (synaptonemal complex protein 2-like)
- Taco1 (translational activator of mitochondrially encoded cytochrome c oxidase I)
- Taf4b (TATA-box binding protein associated factor 4b)
- Terc (telomerase RNA component)
- Timm23 (translocase of inner mitochondrial membrane 23)
- Tmco1 (transmembrane and coiled-coil domains 1)
- Top3b (topoisomerase (DNA) III beta)
- Tpp2 (tripeptidyl peptidase II)
- Trp53 (transformation related protein 53)
- Trp63 (transformation related protein 63)
- Tusc2 (tumor suppressor 2, mitochondrial calcium regulator)
- Vrk1 (vaccinia related kinase 1)
- Zfp296 (zinc finger protein 296)
- Zmpste24 (zinc metallopeptidase, STE24)

Exact source: MP:0003786
